Set: Griseofulvin
Species: Homo sapiens
Database: Harmonizome dataset CTD Gene-Chemical Interactions
Description: Antibiotic produced by Penicillium griseofulvum. (Chemical Entities of Biological Interest Ontology, CHEBI_27779)
Link: http://ctdbase.org/detail.go?type=chem&acc=D006118
Set type: chemical
Association: gene-chemical associations by manual literature curation
Measurement: association by literature curation

Genes (20):
- CASP9 (caspase 9)
- TNF (tumor necrosis factor)
- KRT18 (keratin 18)
- FECH (ferrochelatase)
- CYP3A4 (cytochrome P450 family 3 subfamily A member 4)
- AREG (amphiregulin)
- CASP3 (caspase 3)
- EREG (epiregulin)
- LAMB2 (laminin subunit beta 2)
- SELL (selectin L)
- KRT8 (keratin 8)
- IL1A (interleukin 1 alpha)
- MAPT (microtubule associated protein tau)
- HMOX1 (heme oxygenase 1)
- SELE (selectin E)
- LAMB1 (laminin subunit beta 1)
- GJA1 (gap junction protein alpha 1)
- VCAM1 (vascular cell adhesion molecule 1)
- BTC (betacellulin)
- CYP1A2 (cytochrome P450 family 1 subfamily A member 2)
